microRNA set: Ptcd1
Species: Mus musculus
Database: miEAA, NPInter mature

microRNAs (7):
- mmu-miR-345-3p
- mmu-miR-3085-3p
- mmu-miR-3064-5p
- mmu-miR-1950
- mmu-miR-1903
- mmu-miR-770-3p
- mmu-miR-149-5p
